Organism: Mus musculus
Source: Enrichr library MGI Mammalian Phenotype 2017
Set type: genes associated with a phenotype

Genes (24):
Hax1, Ptprc, Cd81, Spi1, Il6st, Atp11c, Prkcb, Sema4d, Plcl2, Cdh17, Sfn, Rac2, Pik3cd, Siae, Dapp1, Tlr8, Blnk, Igh-J, Zeb1, Themis, Cd79b, Ikzf1, Cd79a, Arid3a

Gene set: MP:0008168 decreased B-1a cell number
